PD 123319 ditrifluoroacetate
Homo sapiens, DSigDB

Evidence: PubChem bioassay activity

Targets (2):
- CYP2C19 (cytochrome P450 family 2 subfamily C member 19): Potency 1.5849 uM
- CYP2C9 (cytochrome P450 family 2 subfamily C member 9): Potency 12.5893 uM
